Organism: Mus musculus
Source: miEAA, miRBase Seed family mature

microRNAs (1):
mmu-miR-184-3p

microRNA set: GGACGGA
